MARK4 (microtubule affinity regulating kinase 4)
Homo sapiens, KEA3, GTEx.coexp library

Content: genes co-expressed with the kinase across GTEx samples

Co-expressed genes (300):
AACSP1 AARSD1 ABCA17P ABCB9 ABHD8 ACTL8 ACTR3B AMH AMN1 AMZ2 AMZ2P1 ANHX ANKRD18DP ANKRD19P ANKRD30BL ANKRD45 ANKRD54 AP2A1 ARHGAP35 ARHGEF4 ASZ1 ATG9A ATP6V1F AZIN2 BAP1
BSCL2 BTBD18 BTRC BUD23 C19orf84 CAMSAP1 CCDC106 CCNB3 CELSR2 CFAP263 CFAP46 CHCHD6 CHEK2P2 CHODL CKAP5 CLEC16A CMTR1 CNNM1 CPEB3 CSMD1 CST9L CT55 CTCFL DAZL DBF4B
DCAF12L1 DCAF4L1 DCAF4L2 DCAF8L1 DCAF8L2 DCTN1 DDA1 DDX25 DEFB119 DEFB123 DGCR6L DISP3 DLGAP2 DLGAP3 DMRT1 DMRTC2 DNAL4 DPCD DPEP3 DPPA2 DVL1 DYRK1B EPPIN ERI3 ERICH3
ESPN ESX1 EVI5L EZHIP FAM133A FAM181A FAM220A FATE1 FBXL19 FBXO47 FER1L6-AS2 FMR1NB FOXR1 FOXR2 FRMPD1 GIT1 GLUD2 GNL1 GPR137 GRIK5 GRM2 GSC2 GSK3A GSTM3 GUCA1A
HDGFL2 HENMT1 HIC2 HIPK4 HIRIP3 HMCES HMGN5 HPRT1 IFI27L1 IFT22 ILDR2 IPO13 ISLR2 ISYNA1 KATNB1 KCNK13 KCTD13 KCTD17 KEL KIAA1210 KLHDC3 KLHDC9 KLHL35 LANCL2 LCMT1
LIN28B LIN28B-AS1 LIN7B LINC00564 LINC01019 LINC01148 LINC01511 LINC01647 LINC01664 LINC01947 LRRC73 LRRN1 LSM14B LUZP4 LZTS1 MAGEA1 MAGEA12 MAGEA3 MAGEA4 MAGEA6 MAGEB1 MAGEB10 MAGEB16 MAGEB2 MAGEB3
MAGEB4 MAGEB6 MAGEC1 MAGEC2 MAP1S MAP3K10 MAPRE3 MCMDC2 MEIOB MEIOSIN MFAP3L MIR202HG MROH8 MRPL28 MYG1 NAA80 NANOS2 NEIL2 NME5 NT5M NUDT10 NUDT11 NXF3 NXF4 OOSP2
PAGE1 PAGE2 PAGE5 PAK6 PASD1 PDXK PELP1 PGP PHF24 PIN1 PINK1 PIWIL2 PLAAT1 PNMA3 POLR2I POLRMT POMT2 PPM1J PPME1 PPP1R7 PPP4R3C PPP4R4 PPP6R1 PRAME PRDM9
PRND PRR19 PRR23A PRR23B PTGDS PTPA RAE1 RANGAP1 RBMXL3 REEP6 RETREG2 REXO1 RFX4 RHOXF2 RIMS4 RNF157 RNF8 RTL9 SAGE1 SAP130 SBF1 SCAF1 SENP2 SEPTIN14 SERP2
SIK3 SLC30A3 SLC35E4 SLC4A1AP SLC52A3 SLC7A4 SLC9C2 SNAP47 SOHLH1 SPATA2 SPATC1L SPEF1 SPO11 SPTBN2 SRPK2 SRSF12 SSX2IP SSX3 STK11 STK32C STRN4 SUGP1 SUPT5H SURF2 SYCE1
TAF7L TBC1D10B TBC1D26 TBX22 TCEAL5 TDRD12 TDRG1 TDRKH TEX101 TFDP3 THOP1 TKTL1 TLCD3B TLE4 TNPO2 TOLLIP TOMM34 TOPAZ1 TRIM37 TRIM60 TRIM71 TRPC5OS TSPY1 TSPY2 TSPYL5
TSPYL6 UBE2M UBTD1 USP5 UTF1 VCX3A WASF1 WDR47 WFDC6 WIPF3 WIPI2 WNK3 XAGE5 YJEFN3 YPEL1 ZCWPW1 ZER1 ZFTRAF1 ZMYND19 ZNF213 ZNF428 ZNF571-AS1 ZNF711 ZNF821 ZSCAN5B
